Organism: Homo sapiens
Source: Enrichr library Azimuth 2023
Set type: marker genes of a cell type
Resource: https://azimuth.hubmapconsortium.org/

Genes (9):
CCL5, CD8A, GZMA, GZMH, GZMK, IFI44L, NKG7, OASL, USP18

Set: Tonsil-L2-IFN CD8 T
